microRNA set: Activation of BMF and translocation to mitochondria
Species: Homo sapiens
Database: miEAA, miRPathDB Reactome mature

microRNAs (3):
- hsa-miR-4524a-5p
- hsa-miR-4524b-5p
- hsa-miR-664a-3p
